Set: 20103679-ST3-D
Species: Homo sapiens
Database: Harmonizome dataset GeneSigDB Published Gene Signatures
Study: PMID:20103679
Link: http://genesigdb.org/genesigdb/signaturedetail.jsp?signatureId=20103679-ST3-D
Set type: PubMedID
Association: gene-PubMedID associations by PubMedID of publication reporting gene signature
Measurement: association by data aggregation

Genes (53):
- CDC45 (cell division cycle 45)
- CDK1 (cyclin dependent kinase 1)
- PRKDC (protein kinase, DNA-activated, catalytic subunit)
- MAD2L2 (mitotic arrest deficient 2 like 2)
- MCM3 (minichromosome maintenance complex component 3)
- RBL1 (RB transcriptional corepressor like 1)
- CDC6 (cell division cycle 6)
- CDC16 (cell division cycle 16)
- CDC14B (cell division cycle 14B)
- CDKN2B (cyclin dependent kinase inhibitor 2B)
- ATR (ATR checkpoint kinase)
- CCNB3 (cyclin B3)
- CCNB2 (cyclin B2)
- BUB1 (BUB1 mitotic checkpoint serine/threonine kinase)
- CCNB1 (cyclin B1)
- SMAD4 (SMAD family member 4)
- ORC4 (origin recognition complex subunit 4)
- SMAD2 (SMAD family member 2)
- CCNE1 (cyclin E1)
- CDKN2A (cyclin dependent kinase inhibitor 2A)
- CDKN1B (cyclin dependent kinase inhibitor 1B)
- SKP2 (S-phase kinase associated protein 2)
- CCNA1 (cyclin A1)
- MAD1L1 (mitotic arrest deficient 1 like 1)
- BUB3 (BUB3 mitotic checkpoint protein)
- CCND1 (cyclin D1)
- CREBBP (CREB binding lysine acetyltransferase)
- CDK4 (cyclin dependent kinase 4)
- PCNA (proliferating cell nuclear antigen)
- CDKN1C (cyclin dependent kinase inhibitor 1C)
- CDK6 (cyclin dependent kinase 6)
- CHEK1 (checkpoint kinase 1)
- ANAPC11 (anaphase promoting complex subunit 11)
- E2F3 (E2F transcription factor 3)
- MDM2 (MDM2 proto-oncogene)
- MAD2L1 (mitotic arrest deficient 2 like 1)
- E2F1 (E2F transcription factor 1)
- CDC20 (cell division cycle 20)
- BUB1B (BUB1 mitotic checkpoint serine/threonine kinase B)
- YWHAB (tyrosine 3-monooxygenase/tryptophan 5-monooxygenase activation protein beta)
- MCM4 (minichromosome maintenance complex component 4)
- CCND3 (cyclin D3)
- ORC3 (origin recognition complex subunit 3)
- CDK7 (cyclin dependent kinase 7)
- SFN (stratifin)
- FZR1 (fizzy and cell division cycle 20 related 1)
- CDC25C (cell division cycle 25C)
- PTTG1 (PTTG1 regulator of sister chromatid separation, securin)
- CCNE2 (cyclin E2)
- ATM (ATM serine/threonine kinase)
- SKP1 (S-phase kinase associated protein 1)
- ANAPC4 (anaphase promoting complex subunit 4)
- MCM6 (minichromosome maintenance complex component 6)
